Disease: Blindness both eyes NOS (disorder)
Species: Homo sapiens
Database: DisGeNET, all sources
UMLS: C1879328
Class: Disease or Syndrome

Score 0.3 or more (3):
- RPE65 (retinoid isomerohydrolase RPE65)
- ATIC (5-aminoimidazole-4-carboxamide ribonucleotide formyltransferase/IMP cyclohydrolase)
- LCA5 (lebercilin LCA5)

Score below 0.1, mostly text-mined (4):
GMDS RHO AIPL1 SEC16B
